anatomical system
Danio rerio, FishEnrichr library Anatomy GeneRIF Predicted zscore

Set type: genes predicted for the term from their co-expression with genes already linked to it

Genes (42):
- frem1b (Fras1 related extracellular matrix 1b)
- gli2a (GLI family zinc finger 2a)
- cdh2 (cadherin 2, type 1, N-cadherin (neuronal))
- notch1b (notch receptor 1b)
- meis1b (Meis homeobox 1 b)
- net1 (neuroepithelial cell transforming 1)
- mdka (midkine a)
- tfap2c (transcription factor AP-2 gamma (activating enhancer binding protein 2 gamma))
- boc (BOC cell adhesion associated, oncogene regulated)
- gli1 (GLI family zinc finger 1)
- col4a6 (collagen, type IV, alpha 6)
- itgb1a (integrin subunit beta 1a)
- zbtb16a (zinc finger and BTB domain containing 16a)
- cdon (cell adhesion associated, oncogene regulated)
- gli2b (GLI family zinc finger 2b)
- ephb4a (eph receptor B4a)
- cav1 (caveolin 1)
- angptl2b (angiopoietin like 2b)
- lama5 (laminin subunit alpha 5)
- crabp2a (cellular retinoic acid binding protein 2, a)
- zeb1b (zinc finger E-box binding homeobox 1b)
- hmcn2 (hemicentin 2)
- wnt5b (wingless-type MMTV integration site family, member 5b)
- ptch2 (patched 2)
- mmp15b (matrix metallopeptidase 15b)
- fbn3 (fibrillin 3)
- lrp5 (low density lipoprotein receptor-related protein 5)
- foxc1a (forkhead box C1a)
- kdm6ba (lysine demethylase 6Ba)
- myh10 (myosin, heavy chain 10, non-muscle)
- dld (deltaD)
- cemip2 (cell migration inducing hyaluronidase 2)
- nrarpa (NOTCH regulated ankyrin repeat protein a)
- notch3 (notch receptor 3)
- wls (Wnt ligand secretion mediator)
- fgfr2 (fibroblast growth factor receptor 2)
- fras1 (Fraser extracellular matrix complex subunit 1)
- lamb1a (laminin subunit beta 1a)
- yap1 (Yes1 associated transcriptional regulator)
- epha4a (eph receptor A4a)
- dusp6 (dual specificity phosphatase 6)
- sulf1 (sulfatase 1)
